Organism: Homo sapiens
Source: MSigDB 2026.2.Hs, Human Phenotype Ontology

Members (12):
- PYCR2 (pyrroline-5-carboxylate reductase 2)
- IARS2 (isoleucyl-tRNA synthetase 2, mitochondrial)
- ZMPSTE24 (zinc metallopeptidase STE24)
- NKX3-2 (NK3 homeobox 2)
- DES (desmin)
- SOX5 (SRY-box transcription factor 5)
- LMNA (lamin A/C)
- SPRTN (SprT-like N-terminal domain)
- ITCH (itchy E3 ubiquitin protein ligase)
- PCGF2 (polycomb group ring finger 2)
- ADGRG6 (adhesion G protein-coupled receptor G6)
- PLOD1 (procollagen-lysine,2-oxoglutarate 5-dioxygenase 1)

Gene set: HP_THORACIC_KYPHOSCOLIOSIS
Thoracic kyphoscoliosis
Exact source: HP:0005659
